F2RL2 (Homo sapiens): relations recorded in MSigDB transcription factor motif sets

F2RL2 has its expression controlled by ATF3; ATF4; BACH1; BACH2; JUN; NFE2L2.